Relations of Homo sapiens SMAGP in curated interaction databases, through Pathway Commons

SMAGP interacts with APH1A (IntAct/BioGRID) [PMID 32296183]; AQP6 (IntAct/BioGRID) [PMID 32296183]; ARL13B (IntAct/BioGRID) [PMID 32296183]; ATP1B3 (IntAct/BioGRID) [PMID 32296183]; C2orf74 (IntAct/BioGRID) [PMID 32296183]; CD53 (IntAct/BioGRID) [PMID 32296183]; EBP (IntAct/BioGRID) [PMID 32296183]; ERGIC3 (IntAct/BioGRID) [PMID 32296183]; FFAR2 (IntAct/BioGRID) [PMID 32296183]; GPX8 (IntAct/BioGRID) [PMID 32296183]; HNF4A (BIND) [PMID 14988562]; IL3RA (IntAct/BioGRID) [PMID 32296183]; JAGN1 (IntAct/BioGRID) [PMID 32296183]; MFSD14B (IntAct/BioGRID) [PMID 32296183]; OPRD1 (IntAct/BioGRID) [PMID 32296183]; OPRM1 (IntAct/BioGRID) [PMID 32296183]; PIGP (IntAct/BioGRID) [PMID 32296183]; PLPP6 (IntAct/BioGRID) [PMID 32296183]; PLPPR2 (IntAct/BioGRID) [PMID 32296183]; REEP4 (IntAct/BioGRID) [PMID 32296183]; RNASEK (IntAct/BioGRID) [PMID 32296183]; SERINC2 (BioGRID) [PMID 32296183]; SGTA (IntAct/BioGRID) [PMID 25416956]; SLC10A6 (IntAct/BioGRID) [PMID 32296183]; SLC16A7 (IntAct/BioGRID) [PMID 32296183].
SMAGP interacts with SPACA1 (IntAct/BioGRID) [PMID 32296183]; SUSD3 (IntAct/BioGRID) [PMID 32296183]; TLCD4 (IntAct/BioGRID) [PMID 32296183]; TMEM106C (IntAct/BioGRID) [PMID 32296183]; TMEM14B (IntAct/BioGRID) [PMID 32296183]; TMEM205 (IntAct/BioGRID) [PMID 32296183]; TMEM234 (IntAct/BioGRID) [PMID 32296183]; TMEM31 (BioGRID) [PMID 32296183]; TMEM45B (IntAct/BioGRID) [PMID 32296183]; TMEM51 (IntAct/BioGRID) [PMID 32296183]; TMEM80 (IntAct/BioGRID) [PMID 32296183]; TMPPE (IntAct/BioGRID) [PMID 32296183]; TMX2 (IntAct/BioGRID) [PMID 32296183]; TRIM25 (BioGRID) [PMID 29117863]; UPK2 (IntAct/BioGRID) [PMID 32296183]; YWHAE (BioGRID) [PMID 16260042].